GOBP_CELL_DIVISION
Homo sapiens, MSigDB 2026.2.Hs, GO biological process

cell division

Exact source: GO:0051301

Members (296):
AHCTF1, AKNA, ALKBH4, ANAPC7, ANK3, ANKRD53, ANLN, ANXA11, APC, ARF1, ARF6, ARHGEF2, ARL3, ATXN10, AURKA, AURKB, AURKC, BBS4, BCAR1, BCL2L1, BECN1, BIN3, BIRC5, BIRC6, BLM,
CALM1, CALM2, CALM3, CCDC66, CCP110, CDC14A, CDC14B, CDC14C, CDC16, CDC23, CDC25B, CDC27, CDC42, CDC6, CDCA8, CDK2AP2, CDKN2A, CECR2, CENPA, CENPV, CEP55, CETN2, CFL1, CHMP1A, CHMP1B,
CHMP2A, CHMP2B, CHMP3, CHMP4A, CHMP4B, CHMP4BP1, CHMP4C, CHMP5, CHMP6, CHMP7, CIB1, CIT, CKAP2, CLASP1, CNTROB, CPAP, CSPP1, CUL3, CUL4A, CUL4B, CUL7, CXCR5, DCAF11, DCDC1, DCT,
DCTN3, DDB1, DIXDC1, DLL1, DOCK7, DPPA3, DR1, DRD2, DRD3, DSN1, E2F7, E2F8, ECT2, EFHC1, ENTR1, ESPL1, ESRRB, EVI2B, EXOC1, EXOC2, EXOC3, EXOC4, EXOC5, EXOC6, EXOC6B,
EXOC7, EXOC8, FGF1, FGF13, FGFR2, FMN2, FSD1, FUT9, GIPC1, GIT1, GNAI1, GNAI2, GNAI3, GNL3, GOLGA2, GPR15LG, GPSM1, GPSM2, H3-4, HDGF, HTR2B, IER3IP1, INCENP, ING2, INSC,
IQGAP1, IQGAP2, IQGAP3, IST1, JTB, KAT14, KAT2A, KDF1, KIF13A, KIF14, KIF18B, KIF20A, KIF20B, KIF23, KIF4A, KIF4B, KLHDC8B, KLHL13, KLHL21, KLHL22, KLHL9, KNL1, LBH, LIF, LUZP1,
LZTS2, MAP10, MAP4, MAP9, MBIP, MIR145, MITD1, MLLT3, MRGPRX2, MTMR3, MTMR4, MYC, MYH10, MYH14, MYH9, MYO19, NCOA3, NKX3-1, NLRP5, NOX5, NR5A2, NUMB, NUMBL, NUP62, NUSAP1,
OOEP, OPN1LW, OPN1MW, OR1A2, OR2A4, ORC4, OSGIN1, PADI6, PAFAH1B1, PARD3, PDCD6IP, PDXP, PIK3C3, PIK3R4, PIN1, PKN2, PKP4, PLEC, PLK1, PLK3, POFUT3, POU5F1, PRC1, PRDM15, PRKCE,
PTCH1, RAB10, RAB11A, RAB11FIP3, RAB11FIP4, RAB35, RACGAP1, RACK1, RASA1, RBX1, RGS14, RHOA, RHOB, RHOC, ROCK1, ROCK2, ROPN1B, RTKN, RXFP3, SAPCD2, SEPTIN1, SEPTIN10, SEPTIN11, SEPTIN12, SEPTIN14,
SEPTIN2, SEPTIN3, SEPTIN4, SEPTIN5, SEPTIN6, SEPTIN7, SEPTIN8, SEPTIN9, SETD2, SFN, SFRP2, SGF29, SH3GLB1, SHCBP1L, SHH, SIRT2, SKA1, SKA2, SMYD5, SNX18, SNX33, SNX9, SON, SOX5, SPAG5,
SPART, SPAST, SPIRE1, SPIRE2, SPTBN1, SSNA1, SSTR5, STAMBP, STMN1, SUSD2, SVIL, TADA2A, TADA3, TAL1, TAS1R2, TAS2R13, TDRD12, TEAD3, TGFB2, TLE6, TOPAZ1, TP63, TRIM36, TTC19, TUBA1A,
TUBA1B, TUBA1C, TUBB, TXNIP, UNC119, USP8, UVRAG, VPS4A, VPS4B, WASHC5, WDR5, WNK1, WWTR1, YEATS2, YME1L1, YTHDF2, ZFP36L2, ZFYVE19, ZFYVE26, ZNF365, ZZZ3
